Organism: Homo sapiens
Source: Harmonizome
Statements describing functions of genes distilled from biomedical publications

BCL2, BCL2L1, CASP8, ERBB2 (apoptosissuppressing)
H2AX, KAT5 (tip60ubc13)
CYP2C8, CYP2C9 (cyp2c813)
EGFR, SEC22B, STX1A (membranederived)
COMT, NR2E1, TOR1A (brainbehavior)
POU5F1B, PTPN13, TCF7L2 (pou5f1p1)
HIF1A, IHH, MIR375, VEGFA (hips)
MMP9, TNF (tissueassociated)
AKR1C3, PHB1 (hormoneassociated)
FYN, MIR137, TP53 (brainenriched)
GSK3B, MITF (glucosesynthase)
NTF3, NTF4 (brainparenchymal)
KDR, UQCRB (uqcrb)
MIR124-1, MIR124-2, MIR124-3 (mir124a1)
BRCA1, BRCA2 (progressionfreesurvival; Progression free survival is a measurement from a defined time point e.g. diagnosis and indicates that the disease did not progress i.e. tumours did not increase in size and new incidences did not occur. PFS is usually used in analyzing results of treatment for advanced disease. (Experimental Factor Ontology, EFO_0004920))
CDA, FAS, FASLG, KDR, TP63, TYMS (handfoot)
MCM3, MCM3AP (mcm3ap)
CYP2C8, CYP2C9, CYP2J2 (cyp2c83)
CYP11A1, GRHL1, NR5A1, TFCP2L1, UBP1 (lbp1b)
CCNG1, CTNNB1, CYP7A1, MIR122, MIR422A, PRDX2 (mir122a)
HLA-DPB1, HLA-DRB1 (dpb10501)
ACO1, APP, FTL, GLRX3, HIF1A, SLC40A1 (ironregulatory)
CDK5, EGFR, MAP2K1, MAPK1, PTK2 (egfrmekerkcdk5)
AR, KLK3 (helixs)
HLA-DQB1, IL33, TNNI3 (multiplexed)
HPCA, MAP3K10, NAIP (hippocalcin)
CAV1, CAVIN1 (caveolin1containing)
CTNNB1, TP53 (genomescale)
FAS, FASLG, VDR (agean)
CETP, LIPC (b1b1)

Collection: GeneRIF Biological Term Annotations
